Organism: Mus musculus
Source: Enrichr library MGI Mammalian Phenotype 2017
Set type: genes associated with a phenotype

Genes (84):
Ache, Ap1g1, Ass1, Atg4b, Atp2b2, Atp6v0a4, Axin1, Bdnf, Bmp4, Cables1, Cacna1a, Cacnb4, Cacng2, Cdh23, Celsr1, Chd7, Clic5, Cntn1, Dnajb9, Efnb2, Elmod1, Ephb2, Ercc6, Espn, Esrp1,
Eya1, Fgf3, Foxa2, Foxi1, Gabrb3, Gfi1, Grxcr1, Hmx2, Hmx3, Igf2bp1, KCNE1B, Kcnq1, Lhfpl5, Lmx1a, Lrig3, Map6, Mcoln3, Mir145a, Mir96, Myo15a, Myo5a, Myo6, Myo7a, Napa, Ndufs4,
Neurod1, Neurod2, Nfe2l2, Nipbl, Nox3, Noxo1, Otc, Otog, Otx1, Pcdh15, Phex, Pou3f4, Pou4f3, Rad23b, Rdh10, Sgsh, Six1, Slc12a2, Slc26a4, Snai2, Sobp, Sod2, Sox2, Srrm4, Tbx10,
Tcirg1, THUMPD3-AS1, TP63, Tshr, Ush1c, Ush1g, Usp18, Whrn, Zeb1

Set: MP:0001394 circling
